Organism: Mus musculus
Source: MSigDB 2026.2.Mm, GO biological process

Members (6):
Dicer1, Dlx3, Fgf10, Lamc1, Rhbdf2, Runx1

Gene list: GOBP_HAIR_FOLLICLE_CELL_PROLIFERATION
hair follicle cell proliferation
Exact source: GO:0071335
